Organism: Homo sapiens
Source: Harmonizome dataset GO Biological Process Annotations 2015
Set type: biological process

Genes (100):
ADAR, AKT1, ALPL, ALYREF, AMELX, ASF1A, ATP5F1B, BCAP29, BGLAP, BMP2, BMP4, BMP6, CAT, CBFB, CCDC47, CCL3, CCN1, CHRD, CLTC, COL1A1, COL6A1, CYP24A1, DDX21, DHX9, DLX5,
DNAJC13, EPHA2, ERH, FASN, FBL, FGF9, FHL2, FIGNL1, GDF2, GJA1, GLI1, GPNMB, GTPBP4, HIRA, HNRNPC, HNRNPU, HSD17B4, HSPE1, IARS1, IBSP, IFT80, IGF2, IGFBP3, IGFBP5, IHH,
ITGA11, JUNB, LEF1, LGR4, LRRC17, MEF2C, MEF2D, MRC2, MSX2, MYBBP1A, MYOC, NF1, NOG, PHB1, PSMC2, RACK1, RBMX, RDH14, RPS11, RPS15, RRAS2, RRBP1, RSL1D1, RSPO2, RUNX2,
SEMA7A, SFRP1, SHOX2, SMO, SNAI1, SNAI2, SND1, SNRNP200, SOX2, SOX8, SP7, SPP1, SYNCRIP, TMEM119, TNC, TP53INP2, TPM4, TWIST1, TWIST2, UFL1, VCAN, WNT11, WNT3A, WWOX, WWTR1

Set: osteoblast differentiation
The process whereby a relatively unspecialized cell acquires the specialized features of an osteoblast, a mesodermal or neural crest cell that gives rise to bone. (Gene Ontology, GO_0001649)
Link: http://amigo.geneontology.org/amigo/term/GO:0001649
